Organism: Mus musculus
Source: Alliance of Genome Resources disease annotations
Evidence codes: IEA electronic annotation

Associated genes (1):
- Gcnt2 (glucosaminyl (N-acetyl) transferase 2): implicated via orthology, IEA based on GCNT2 (Hsa)

Disease: cataract 13 with adult i phenotype
A cataract that has material basis in homozygous or compound heterozygous mutation in the GCNT2 gene on chromosome 6p24.
Identifier: DOID:0110242
Synonyms: adult i blood group phenotype; Adult i Blood Group with Congenital Cataract; ADULT i BLOOD GROUP WITH OR WITHOUT CONGENITAL CATARACT; CTRCT13; GCNT2-RELATED CONDITION
Parent terms: is a autosomal recessive disease; is a cataract
